Organism: Homo sapiens
Source: Rat Genome Database disease ontology annotations
Evidence codes: EXP inferred from experiment; IAGP association of genotype and phenotype

Genes annotated directly (3):
- CRYAB (crystallin alpha B): IAGP from ClinVar PMID:21920752
- TNNI3 (troponin I3, cardiac type): EXP from CTD; IAGP from ClinVar; IAGP from OMIM; 7 more
- FLNC (filamin C): IAGP from ClinVar PMID:28492532

Disease: familial restrictive cardiomyopathy 1
A restrictive cardiomyopathy that has material basis in heterozygous mutation in the TNNI3 gene on chromosome 19q13.42.
Identifier: DOID:0111425
Synonyms: RCM1; restrictive cardiomyopathy 1
Parent terms: is a restrictive cardiomyopathy
